ABalapaaaap
Caenorhabditis elegans, WormBase anatomy annotations

embryonic cell

Identifier: WBbt:0006726
Parent terms: is a apoptotic cell; is a embryonic cell

Genes expressed here (3):
- elt-6 (Transcription factor elt-6): WBPaper00004833
- hcp-3 (Histone H3-like centromeric protein hcp-3): uncertain, WBPaper00005281
- egl-18 (Putative transcription factor egl-18): WBPaper00004833
